Adig
Mus musculus, miEAA, miRTarBase mature

microRNAs (7):
- mmu-miR-329-3p
- mmu-miR-3552
- mmu-miR-362-3p
- mmu-miR-466f-3p
- mmu-miR-466q
- mmu-miR-467f
- mmu-miR-669c-3p
